Gene list: [2Fe-2S] cluster assembly
Species: Homo sapiens
Database: Harmonizome dataset GO Biological Process Annotations 2025
Link: http://amigo.geneontology.org/amigo/term/GO:0044571
Set type: biological process
Association: gene-biological process associations from curated gene annotations
Measurement: association by literature curation

Genes (10):
BOLA2B, FDX2, FXN, GLRX3, GLRX5, HSCB, ISCU, LYRM4, NDUFAB1, NFS1
